Organism: Homo sapiens
Source: ChEA3 tissue library, cervix
Content: genes co-expressed with the factor in samples of this tissue

Co-expressed genes (300):
TUBB4BP1, AC009286.1, LONRF2P1, AP000889.2, CTD-2335L22.6, LA16C-2F2.5, LA16C-60G3.5, NF1P3, OR7D1P, RP11-1277H1.3, RP11-340I6.4, RP11-468N14.10, RP11-61K20.1, RP11-94P11.3, SSU72L1, AC004866.3, RP11-726G23.2, RPL9P33, AC009969.1, AC015818.6, RP11-304C16.2, RP11-359P18.2, RP11-421H10.2, RP11-515C16.7, RP11-636N17.1,
RP11-793L10.1, RP5-1052M9.1, AC097499.2, RP11-575M4.1, AC008834.2, EEF1GP6, RP11-348M3.6, IGKV3OR22-2, NR1H5P, OR10J5, TRAPPC2P2, RP11-436P7.2, RP11-281B1.2, CTB-47B8.4, GLULP6, GU182353.1, MTND4LP16, HMGB1P25, TRAJ35, NPBWR2, SPACA5B, TRBV28, B3GNTL1P2, AC004004.2, AC008984.7,
AC011155.1, OR2T11, OR4A10P, OR6N1, RP11-405P11.1, RP11-508N22.11, RP11-805L22.1, RP5-1014O16.1, OR4K4P, RIOK3P1, OR5AL1, BNIP3P30, OR9M1P, AF228730.5, OR9L1P, AC073325.2, RP3-481A17.1, RP11-45J1.1, USP17L8, RP11-404K5.3, TRAJ20, OR10G6, PTF1A, CTD-2579N5.4, DEFB110,
OR10R3P, OR4A3P, OR4A45P, OR5F1, PHB1P14, RP11-338N12.1, RP11-622J9.1, RP3-364H10.1, RP3-491M17.1, MTATP6P4, CTB-56J15.1, OR4A13P, CBX1P5, TRBV10-2, RP11-696N14.3, DYNLL1P5, OR10G1P, LL22NC03-24A12.9, RP11-496D1.2, TRAV8-2, RP11-80F22.8, USP24P1, AC137527.2, CTD-2526L21.3, CTD-3187F8.7,
IGKV2D-10, MEMO1P5, RP11-15E1.4, RP11-174C7.1, RP11-235G24.2, RP11-812E19.10, RP11-812E19.12, TRAJ61, TRAV25, USP17L27, USP17L28, USP17L29, USP17L30, USP17L5, OR4A19P, ABHD17AP9, AGGF1P4, AL050303.12, AP006288.1, BNIP3P6, CH17-184J24.5, CH17-60O17.4, EI24P1, ELL2P4, FAM218BP,
FTLP16, GSTA12P, GZMOP, HNRNPDP2, JCHAINP1, IGLVIV-53, IL25, KIR3DL1, KRTAP10-11, KRTAP8-1, MARK2P10, MRPL57P6, MS4A13, MTCO3P41, MTND4LP31, MTND4P18, NANOGP3, OR4A5, OR4A50P, OR4C13, OR4K5, OR4R2P, OR51N1P, OR52E1, OR5AK3P,
OR5D17P, OR5I1, OR5M13P, OR9K2, RARRES2P3, RARRES2P7, RP1-21P18.1, RP1-57E3.1, RP11-104C4.2, RP11-167P23.2, RP11-179G8.1, RP11-192B18.1, RP11-21C4.5, RP11-272M24.2, RP11-313I2.6, RP11-321E2.11, RP11-323K10.1, RP11-368M16.8, RP11-390F10.3, RP11-408E1.1, RP11-40H19.1, RP11-497J7.1, RP11-541H12.1, RP11-560L11.1, RP11-569H17.1,
RP11-56P9.6, RP11-56P9.8, RP11-707M1.9, RP11-93B21.1, RP11-97F8.1, RP13-147D17.1, RP3-437C15.2, RP4-801G22.2, RP5-926E3.1, RP6-60B16.1, RPEP5, RPS14P7, TRAV8-7, TRIM51CP, UBA52P9, UBE2V1P11, VN1R33P, VN1R68P, MAPKAPK5P1, AARS1P1, ABC12-47043100G14.2, ABC9-43961700F1.1, ABCB10P1, ABHD17AP8, AC002127.2,
AC004386.3, AC004866.1, AC005042.1, AC005176.3, AC005357.1, AC005626.3, AC006070.12, AC006133.3, AC006133.7, AC006328.1, AC006335.10, AC006335.6, AC006366.3, AC006390.4, AC006445.1, AC006499.9, AC006987.5, AC006989.2, AC007115.3, AC007274.2, AC007274.5, AC007322.1, AC007322.3, AC007322.5, AC007322.7,
AC007742.3, AC007967.3, AC007967.4, AC008173.1, AC008622.1, AC008641.1, AC008746.10, AC008984.5, AC009121.1, AC009161.1, AC009237.13, LINC03052, AC009237.4, AC009237.5, AC009237.6, AC009491.1, AC009491.2, AC009494.3, AC009892.2, AC009892.5, AC009892.9, AC009947.2, AC009965.1, AC010086.5, AC010141.1,
AC010141.4, AC010141.6, AC010141.8, AC010153.3, AC010518.2, AC010518.3, AC010655.1, AC010731.6, AC011233.2, AC011380.1, AC011998.2, AC012005.2, AC012075.1, AC012363.1, AC013269.5, AC013442.1, AC016694.2, AC016734.1, AC016907.2, AC016991.1, AC017019.1, AC018880.2, AC018892.8, AC018902.1, AC019185.3,
AC022210.1, AC023128.2, AC023274.4, AC023274.6, AC024361.1, AC026449.1, AC037482.2, AC053503.2, AC055866.1, AC062016.1, AC063956.1, AC063956.2, AC068135.1, AC068287.1, AC069499.1, AC073130.2, AC078899.4, AC079767.3, AC083939.1, AC084121.14, AC087499.8, AC087651.1, AC087651.2, AC091069.1, AC091304.1

Transcription factor: BARHL2 (BarH like homeobox 2)
